# Abnormal calf musculature morphology

Organism: Homo sapiens
Source: Human Phenotype Ontology gene annotations

Genes with this phenotype in their diseases (6):
- ANO5 (anoctamin 5): Anoctamin-5-related limb-girdle muscular dystrophy R12 (ORPHA:206549, frequent)
- FLNC (filamin C): distal myopathy with posterior leg and anterior hand involvement (OMIM:614065)
- KLHL9 (kelch like family member 9): KLHL9-related early-onset distal myopathy (ORPHA:399081, frequent)
- MATR3 (matrin 3): Vocal cord and pharyngeal distal myopathy (ORPHA:600, frequent)
- MYH7 (myosin heavy chain 7): Laing distal myopathy (ORPHA:59135, frequent)
- PNPLA2 (patatin like domain 2, triacylglycerol lipase): Primary triglyceride deposit cardiomyovasculopathy (ORPHA:565612, frequent)

Further genes annotated to more specific terms (68):
AR ARHGAP19 BIN1 CAPN3 CAV3 CHCHD10 CIDEC CNBP CRPPA DAG1 DES DHX16 DMD DNM2 DPM3 DST DYSF FBN2 FHL1 FKRP FKTN FRG1 GMPPB HINT1 HMGCR
HSPB8 ITPR1 KCNA1 LAMA2 LARGE1 LIMS2 LMNA LTBP4 MAP3K20 MICU1 MTMR14 MYF6 NEB PLEC PLIN1 PMP22 POMGNT1 POMGNT2 POMK POMT1 POMT2 POPDC3 PPARG REEP1 RYR1
SACS SGCA SGCB SGCD SGCG SLC25A1 SMN1 SNUPN SPG11 TCAP TRIM32 TRIM63 TRPV4 TTN UNC45B VAPB VPS13A WASHC5

Identifier: HP:0001430
Synonyms: Abnormal calf muscles; Abnormality of calf musculature
Parent terms: is a Abnormality of the musculature of the lower limbs
Child terms with annotated genes: Calf muscle pseudohypertrophy (21); Calf muscle hypoplasia (3); Calf muscle hypertrophy (54); Peroneal muscle atrophy (13); Scapuloperoneal myopathy (1)
